# viability: decreased (2-dimethylaminoethyl chloride hydrochloride)

Organism: Saccharomyces cerevisiae S288C
Source: Saccharomyces Genome Database phenotype annotations

Genes whose perturbation gives this phenotype (1):
- RNR4 (ribonucleotide-diphosphate reductase subunit RNR4): unspecified, homozygous diploid PMID:2693950

Parent terms: is a viability: decreased
